# metabolic dysfunction-associated steatotic liver disease

Organism: Homo sapiens
Source: DISEASES (Jensen lab), knowledge channel; confidence from 1 to 5

A steatotic liver disease characterized by at least one of five specified cardiometabolic risk factors and no other discernible cause with normal to no alcohol use. The five cardiometabolic risk factors are: (1) higher than normal body mass index or waist circumference; (2) higher than normal serum glucose or glycated hemoglobin level, or type 2 diabetes; (3) higher than normal blood pressure or hypertensive treatment; (4) higher than normal plasma triglycerides or lipid lowering treatment; and (5) lower than normal plasma high-density lipoprotein cholesterol.

Genes annotated directly: confidence 5, MedlinePlus (6):
TM6SF2, GCKR, TRIB1, APOC3, PNPLA3, MBOAT7

Identifier: DOID:0080208
Synonyms: MAFLD; MASLD; metabolic-associated fatty liver disease; metabolic dysfunction-associated fatty liver disease; metabolic dysfunction-related steatotic liver disease; NAFL
Parent terms: is a steatotic liver disease
